Disease: endodermal sinus tumor
Species: Danio rerio
Database: Alliance of Genome Resources disease annotations
Description: A germ cell cancer that has material basis in cells that line the yolk sac of the embryo.
Identifier: DOID:1911
Synonyms: endodermal sinus tumors; endodermal sinus tumour; hepatoid yolk sac tumour; infantile embryonal carcinoma; yolk sac neoplasm; yolk sac tumor
Parent terms: is a mixed cell type cancer; is a germ cell cancer; is a germ cell and embryonal cancer; is a Mesonephroma
Evidence codes: IEA electronic annotation

Associated genes (7):
- fgf8a (fibroblast growth factor 8a): marker via orthology, IEA based on FGF8 (Hsa)
- wnt2ba (wingless-type MMTV integration site family, member 2Ba): marker via orthology, IEA based on WNT2B (Hsa)
- ctnnb2 (catenin, beta 2): marker via orthology, IEA based on CTNNB1 (Hsa)
- wnt2bb (wingless-type MMTV integration site family, member 2Bb): marker via orthology, IEA based on WNT2B (Hsa)
- fgf8b (fibroblast growth factor 8b): marker via orthology, IEA based on FGF8 (Hsa)
- sall4 (spalt-like transcription factor 4): marker via orthology, IEA based on SALL4 (Hsa)
- ctnnb1 (catenin beta 1): marker via orthology, IEA based on CTNNB1 (Hsa)
